Disease: Wolff-Parkinson-White syndrome
Species: Xenopus tropicalis
Database: Alliance of Genome Resources disease annotations
Description: A form of ventricular pre-excitation characterized by a short PR interval and a long QRS interval with a delta wave. In this syndrome, atrial impulses are abnormally conducted to the HEART VENTRICLES via an ACCESSORY CONDUCTING PATHWAY that is located between the wall of the right or left atria and the ventricles, also known as a BUNDLE OF KENT. The inherited form can be caused by mutation of PRKAG2 gene encoding a gamma-2 regulatory subunit of AMP-activated protein kinase.
Identifier: DOID:384
Synonyms: anomalous atrioventricular excitation; anomalous A-V excitation; anomalous ventricular excitation syndrome; Auriculoventricular Accessory Pathway Syndrome; False Bundle-Branch Block Syndrome; Ventricular Pre-Excitation with Arrhythmia
Parent terms: is a heart conduction disease; is a congenital heart disease; is a Pre-Excitation Syndromes
Evidence codes: IEA electronic annotation

Associated genes (5):
- bmpr1a (bone morphogenetic protein receptor type 1A): implicated via orthology, IEA based on Bmpr1a (Mmu)
- LOC100485637 (myosin-7): implicated via orthology, IEA based on MYH6 (Hsa)
- map3k7 (mitogen-activated protein kinase kinase kinase 7): implicated via orthology, IEA based on Map3k7 (Mmu)
- prkag2 (protein kinase, AMP-activated, gamma 2 non-catalytic subunit): implicated via orthology, IEA based on PRKAG2 (Hsa), Prkag2 (Mmu), SNF4 (Sce)
- prkag3 (protein kinase, AMP-activated, gamma 3 non-catalytic subunit): implicated via orthology, IEA based on SNF4 (Sce)
